Organism: Homo sapiens
Source: Enrichr library PFOCR Pathways 2023
Set type: genes read from a pathway figure of a published paper
Resource: https://pfocr.wikipathways.org/

Genes (19):
- IFNAR1 (interferon alpha and beta receptor subunit 1)
- IFNAR2 (interferon alpha and beta receptor subunit 2)
- IRF3 (interferon regulatory factor 3)
- IRF7 (interferon regulatory factor 7)
- IRF9 (interferon regulatory factor 9)
- ISG15 (ISG15 ubiquitin like modifier)
- MAL (mal, T cell differentiation protein (MAL blood group))
- MYD88 (MYD88 innate immune signal transduction adaptor)
- PIAS1 (protein inhibitor of activated STAT 1)
- STAT1 (signal transducer and activator of transcription 1)
- STAT2 (signal transducer and activator of transcription 2)
- TAB2 (TGF-beta activated kinase 1 (MAP3K7) binding protein 2)
- TAB3 (TGF-beta activated kinase 1 (MAP3K7) binding protein 3)
- TBK1 (TANK binding kinase 1)
- TIRAP (TIR domain containing adaptor protein)
- TLR2 (toll like receptor 2)
- TLR4 (toll like receptor 4)
- TRAF6 (TNF receptor associated factor 6)
- USP18 (ubiquitin specific peptidase 18)

Gene list: PMC7658481 F6
Study: PMC7658481
